Organism: Rattus norvegicus
Source: Rat Genome Database Pathway Ontology annotations
Evidence codes: ISO sequence orthology; ISS sequence or structural similarity

Genes annotated directly (5):
- Agrp (agouti related neuropeptide): ISO PMID:15189116
- Mc4r (melanocortin 4 receptor): ISS PMID:15189116
- Pcsk1 (proprotein convertase subtilisin/kexin type 1): ISO PMID:15189116; ISS PMID:11874690
- Pomc (proopiomelanocortin): ISO PMID:11874690; ISS PMID:15189116
- Sdc1 (syndecan 1): ISO PMID:15189116

Pathway: altered melanocortin system pathway
A melanocortin dependent system pathway that deviates from what its normal course should be. Mutations in the prohormone gene PMOC and the modifying enzyme PC1 are linked to obesity. Mutations in MC2R receptor and its accessory protein MRAP have been associated with type 1 and 2 familial glucocorticoid deficiency, respectively.
Identifier: PW:0000366
Parent terms: is a altered energy homeostasis pathway; is a melanocortin system pathway; is a altered peptide and protein hormone signaling pathway
